Disease: hemoglobin H disease
Species: Xenopus tropicalis
Database: Alliance of Genome Resources disease annotations
Description: An alpha thalassemia that has material basis in contiguous gene deletion of the hemoglobin alpha-1 (HBA1) and alpha-2 (HBA2) genes on one chromosome 16, and a defect, deletional or nondeletional, in either HBA1 or HBA2 on the other.
Identifier: DOID:0110031
Synonyms: alpha thalassemia, haemoglobin H type; alpha thalassemia, hemoglobin H type; alpha-thalassemia intermedia; haemoglobin H disease; haemoglobin H disease, deletional; HBH
Parent terms: is a alpha thalassemia
Evidence codes: IEA electronic annotation

Associated genes (1):
- hba1 (hemoglobin subunit alpha 1): implicated via orthology, IEA based on HBA1 (Hsa), HBA2 (Hsa)
